Organism: Homo sapiens
Source: Harmonizome dataset GeneRIF Biological Term Annotations
Set type: biological term
Association: gene-biological term associations from literature-supported statements describing functions of genes
Measurement: association by literature curation

Genes (308):
ABCC10, ADGRG1, ADIPOQ, ADRB2, AGA, B2M, B3GAT1, BAK1, BCL2L1, BCL2L11, BECN1, BIK, BIRC7, BST2, CALR, CAPN3, CCL26, CCL3, CCL4, CCL5, CCN1, CCR1, CCR2, CCR4, CCR5,
CCR6, CD160, CD1C, CD1D, CD2, CD200R1, CD226, CD244, CD247, CD27, CD274, CD276, CD300A, CD300C, CD33, CD4, CD40, CD40LG, CD48, CD55, CD58, CD59, CD69, CD7, CD86,
CD96, CD99, CDKN1B, CEACAM1, CEACAM5, CGA, CLEC2D, CNTFR, CRH, CRP, CSF2, CX3CL1, CX3CR1, CXCL8, CXCR3, CXCR5, CXCR6, DEK, DOCK8, EGR1, EPAS1, ERBB2, ERBB3, ESRRB, ETS1,
EZH2, FAS, FASLG, FCER1G, FCGR3A, FCRL6, FLT3LG, FOSL2, FOXA1, FOXP3, FPR1, FPR2, FUT4, GATA2, GCG, GCNT1, GLP1R, GMDS, GNLY, GP6, GRP, GZMA, GZMB, GZMH, GZMK,
GZMM, HAVCR2, HCST, HIF1A, HLA-A, HLA-B, HLA-C, HLA-E, HLA-G, HSF1, HSPA1A, HSPA4, HTR2C, ICAM1, ICOS, IDO1, IFITM1, IFN1@, IFNA1, IFNB1, IFNG, IFNL3, IGF1, IKBKB, IKBKG,
IL10, IL12A, IL12B, IL12RB1, IL15, IL15RA, IL17A, IL17D, IL17F, IL18, IL18R1, IL18RAP, IL2, IL21, IL22, IL27, IL27RA, IL2RG, IL32, IL4, IL6, IL6ST, IL7, ITGA1, ITGAL,
ITGAX, ITGB1, KCNN4, KIR2DL1, KIR2DL2, KIR2DL3, KIR2DL4, KIR2DS1, KIR2DS2, KIR2DS3, KIR2DS4, KIR2DS5, KIR3DL1, KIR3DL2, KIR3DL3, KIR3DS1, KISS1, KIT, KLRA1P, KLRC1, KLRC2, KLRD1, KLRG1, KLRK1, LAT,
LAT2, LCP2, LEF1, LEP, LEPR, LGALS9, LILRB1, LILRB2, LILRB4, LPL, LST1, LTA, LYST, MAFB, MAP2K3, MAP2K6, MAP3K2, MAPK1, MAPK14, MAPK3, MCM4, MDK, MICA, MICB, MIR125B1,
MIR125B2, MIR17, MIR181A2, MIR183, MIR20A, MIR30E, MIR378A, MKI67, MKNK1, MME, MMP2, MRC1, MUC1, MUC16, NAB2, NCAM1, NCR1, NCR2, NCR3, NCR3LG1, NCS1, NT5C1A, P2RY11, PDCD2, PDCD2L,
PF4, PIBF1, PIGA, PIK3CA, PIP5K1A, PIP5K1C, PLAU, PLCG1, PPARG, PRDM1, PRF1, PRKCD, PRKCZ, PROCR, PTPN11, PVR, RAE1, RARRES2, RELA, RNF216, RUNX3, SDC1, SEMA4D, SERPINB9, SFTPA1,
SH2D1A, SH2D1B, SH3BP2, SKP2, SLAMF1, SLAMF6, SLAMF7, SMAD3, SOCS3, SP1, SPP1, SRC, STAT3, STAT5A, STAT5B, STMN1, STX11, STXBP2, TBX21, TCF7, TERF2, TGFB1, TIMP2, TLR2, TLR3,
TLR4, TLR7, TLR9, TNF, TNFAIP3, TNFRSF25, TNFRSF4, TNFSF10, TNFSF15, TNFSF18, TNFSF4, TNFSF9, TNR, TOX, TP53, TRA, TRAV24, TRB, TRG, TXNIP, TXNRD1, TYROBP, ULBP1, ULBP2, ULBP3,
UNC13D, VEGFC, VHL, VIP, VTCN1, WAS, WIPF1, ZBTB16

Set: killer
